Disease: pulmonary embolism
Species: Caenorhabditis elegans
Database: Alliance of Genome Resources disease annotations
Description: An artery disease characterized by a blockage of the main artery of the lung or one of its branches by a substance that has travelled from elsewhere in the body, e.g. a blood clot.
Identifier: DOID:9477
Synonyms: pulmonary artery embolism; pulmonary embolisms; pulmonary embolus; pulmonary thromboembolism; pulmonary thromboembolisms
Parent terms: is a pulmonary artery disease; is a Embolism
Child terms with annotated genes: Schimke immuno-osseous dysplasia (1)
Evidence codes: IEA electronic annotation

Associated genes (20):
- cyp-13A7 (Putative cytochrome P450 CYP13A7): implicated via orthology, IEA based on Tbxas1 (Rno)
- cyp-25A2 (Cytochrome P450): implicated via orthology, IEA based on Tbxas1 (Rno)
- cyp-13A5 (Putative cytochrome P450 CYP13A5): implicated via orthology, IEA based on Tbxas1 (Rno)
- cyp-13A6 (Putative cytochrome P450 CYP13A6): implicated via orthology, IEA based on Tbxas1 (Rno)
- cyp-13A12 (Cytochrome P450): implicated via orthology, IEA based on Tbxas1 (Rno)
- cyp-13B1 (Putative cytochrome P450 cyp-13B1): implicated via orthology, IEA based on Tbxas1 (Rno)
- zmp-2 (Matrix metalloproteinase-B): implicated via orthology, IEA based on Mmp9 (Rno)
- cyp-13A10 (Putative cytochrome P450 CYP13A10): implicated via orthology, IEA based on Tbxas1 (Rno)
- cyp-13B2 (Cytochrome P450): implicated via orthology, IEA based on Tbxas1 (Rno)
- K03B8.6 (uncharacterized protein): implicated via orthology, IEA based on Mmp9 (Rno)
- zmp-5 (Peptidase metallopeptidase domain-containing protein): implicated via orthology, IEA based on Mmp2 (Rno)
- cyp-13A4 (Putative cytochrome P450 CYP13A4): implicated via orthology, IEA based on Tbxas1 (Rno)
- cyp-13A11 (Cytochrome P450): implicated via orthology, IEA based on Tbxas1 (Rno)
- T15B7.1 (Fibrinogen C-terminal domain-containing protein): marker via orthology, IEA based on Fgb (Rno), Fgg (Rno)
- zmp-3 (Matrix metalloproteinase-C): implicated via orthology, IEA based on Mmp9 (Rno)
- cyp-13A8 (Putative cytochrome P450 CYP13A8): implicated via orthology, IEA based on Tbxas1 (Rno)
- cyp-13A3 (Putative cytochrome P450 CYP13A3): implicated via orthology, IEA based on Tbxas1 (Rno)
- gap-2 (Ras GTPase-activating protein gap-2): implicated via orthology, IEA based on DAB2IP (Hsa)
- cyp-13A2 (Putative cytochrome P450 CYP13A2): implicated via orthology, IEA based on Tbxas1 (Rno)
- cyp-13A1 (Putative cytochrome P450 CYP13A1): implicated via orthology, IEA based on Tbxas1 (Rno)

Further genes annotated to more specific terms (1):
smrc-1
